lola (longitudinals lacking)
Drosophila melanogaster, GTRD 18.06

Method: at least one ChIP-seq meta-cluster of the factor in the promoter, -1000 to +100 bp from the transcription start site

Bound genes (2):
CG14304, Trf2
